Kinase: ALPK2 (alpha kinase 2)
Species: Homo sapiens
Database: KEA3, ARCHS4.coexp library
Content: genes co-expressed with the kinase across public RNA-seq samples

Co-expressed genes (299):
ACTC1, ACTN2, ADAM33, ADAMTS12, ADAMTS2, ADAMTS9, ADGRA2, ADPRHL1, AGL, ALDH1L2, ALPK3, AMOTL2, AMPD1, ANKRD1, ANKRD2, ANXA6, APOBEC2, ARHGAP42, ASB11, ASB2, ATP2A2, ATP2B4, BMP5, BMPER, BTBD1,
BTF3L4P4, CACNA1C, CACNA1S, CALD1, CALU, CAP2, CASQ1, CASQ2, CAVIN1, CAVIN4, CCDC141, CCDC80, CD248, CDH11, CDH2, CEMIP, CFL2, CGNL1, CHRM2, CKAP4, CKMT2, CLIC4, CMYA5, COL12A1, COL16A1,
COL1A1, COL1A2, COL4A2, COL4A5, COL5A1, COL5A2, COL6A1, COL6A2, COL6A3, CORIN, CORO6, CRIM1, CSRP3, CTNNA3, DACT1, DCAF6, DDR2, DENND5B, DES, DGKI, DKK3, DLC1, DMD, EFEMP2, EMC10,
ENO3, ENTREP1, EVC, EXT1, FABP3, FBLN2, FBN1, FBN2, FBXO40, FERMT2, FHL1, FHL2, FHOD3, FILIP1, FITM1, FKBP10, FKBP9, FLNC, FN1, FRMD6, FSTL1, FYCO1, GAS6, GATA4, GJA3,
GPC1, GPX8, GREM1, HCN4, HDLBP, HEG1, HRC, HSPB3, HSPB7, ITGA11, ITGAV, ITGB1, ITGB1BP2, ITGBL1, JPH2, KIF13A, KIF1C, KIF26B, KIRREL1, KLHL31, KLHL41, LAMA2, LAMB1, LAMB2, LAMC1,
LDB3, LGR4, LMCD1, LMO7, LMOD2, LOX, LOXL1, LOXL2, LRRC10, LRRC2, LRRC30, LRRC39, LTBP1, LTBP2, MACF1, MAP4, MB, MEF2A, MFGE8, MFN2, MICAL2, MLIP, MMP15, MRC2, MSRB3,
MXRA7, MXRA8, MYBPC1, MYBPC3, MYF6, MYH6, MYH7, MYH7B, MYL2, MYL3, MYL4, MYL7, MYL9, MYLK3, MYO18A, MYO18B, MYOCD, MYOM1, MYOM2, MYOM3, MYOT, MYOZ1, MYOZ2, MYPN, NDST1,
NEB, NEBL, NEK7, NEXN, NFE2L1, NID2, NKX2-5, NKX2-6, NNT, NPY6RP, NRAP, NT5C1A, NUDT4, OBSCN, OXTR, PALLD, PALM2AKAP2, PARVA, PDE4DIP, PDGFRB, PDK1, PDLIM3, PDLIM5, PERM1, PFKM,
PGAM2, PGM1, PKP2, PLN, PLPP7, POPDC1, POPDC2, PPARGC1A, PPP1R12B, PPP1R3A, PPP1R3C, PPP2R3A, PRRX1, PRSS42P, PRSS44P, PTK7, PTPN21, PTPRM, PXDN, PYGM, RBM20, RBM24, RECK, RHOBTB3, RHOQ,
RPL3L, RYR1, RYR2, SAMD4A, SCN4A, SCN5A, SERPINH1, SETD7, SGCA, SGCD, SGCG, SH3BGR, SH3PXD2A, SIPA1L2, SLC12A4, SLC20A2, SLC25A4, SLC27A6, SLC8A1, SLIT3, SMAD6, SMCO1, SMPX, SMTNL2, SMYD1,
SNTA1, SORBS2, SPARC, SPEG, SPHKAP, SRL, STYXL2, SVIL, SYNPO, SYNPO2, SYNPO2L, SYPL2, TAGLN, TBX15, TBX20, TBX5, TCAP, TEAD1, TECRL, TGFB2, THBS1, THBS2, TNNC1, TNNI1, TNNI3K,
TNNT1, TNNT2, TPM1, TPM2, TRAM2, TRDN, TRIM54, TRIM55, TRIM63, TRIO, TSPAN9, TTN, TWIST2, TXLNB, UBR3, UNC45B, USP13, VCAN, WNT5A, WNT5B, XIRP1, XIRP2, XPO4, ZBTB47
